Organism: Homo sapiens
Source: Harmonizome dataset COSMIC Cell Line Gene Mutation Profiles
Set type: cell line
Association: gene-cell line associations by mutation of gene in cell line
Measurement: gene mutation by data aggregation

Genes (2390):
A2M, A2ML1, A4GNT, ABCA1, ABCA12, ABCA13, ABCA8, ABCA9, ABCB1, ABCB10, ABCB11, ABCB5, ABCC10, ABCC9, ABCD1, ABI3BP, ABTB3, ACACB, ACADS, ACBD5, ACBD6, ACCS, ACE, ACE2, ACOD1,
ACOT2, ACSBG1, ACSL3, ACSM2A, ACSM2B, ACTL6A, ACTL6B, ACTN2, ADAM10, ADAM19, ADAM33, ADAMTS12, ADAMTS18, ADAMTS2, ADAMTS20, ADAMTS4, ADAMTSL3, ADAT1, ADCK1, ADCY1, ADCY2, ADCY3, ADCY9, ADCYAP1R1, ADD3,
ADGB, ADGRB3, ADGRD2, ADGRE1, ADGRE3, ADGRF5, ADGRL3, ADGRL4, ADGRV1, ADIPOR2, AFAP1L1, AFG2A, AGAP2, AGGF1, AGO1, AGTR1, AGTR2, AHI1, AHNAK, AHNAK2, AIRE, AK7, AKAP6, AKAP9, AKIRIN1,
AKR1B1, AKR1C1, AKR1C2, AKT1, ALB, ALDH1L1, ALDH3B2, ALDH4A1, ALG6, ALK, ALMS1, ALPK2, ALPL, ALPP, ALS2, ALS2CL, ALX3, AMBN, AMDHD1, AMER1, AMER3, AMFR, AMPD3, ANAPC10, ANAPC2,
ANK1, ANK2, ANK3, ANKFN1, ANKIB1, ANKK1, ANKMY1, ANKRD17, ANKRD20A1, ANKRD24, ANKRD26, ANKRD30B, ANKRD36, ANKRD36C, ANKRD50, ANKS1B, ANKZF1, ANO3, ANO4, ANTXR1, ANXA11, AOC2, AOX1, AP1G1, AP5Z1,
APBA2, APC, APLNR, APOB, APOF, AQP11, AQP4, ARAF, ARHGAP11A, ARHGAP19, ARHGAP21, ARHGAP23, ARHGAP29, ARHGAP35, ARHGAP36, ARHGAP45, ARHGEF10, ARHGEF11, ARHGEF7, ARID1A, ARID2, ARID4A, ARL14, ARL6IP6, ASAP1,
ASB14, ASB18, ASB5, ASCC3, ASH1L, ASIC4, ASNSD1, ASPDH, ASPM, ASPRV1, ASTN2, ASXL3, ATF7IP2, ATG14, ATM, ATP10A, ATP12A, ATP23, ATP2B3, ATP4A, ATP8A2, ATP9A, ATP9B, ATRX, ATXN2,
AZGP1, B3GNT4, BAG4, BAG6, BAHD1, BAIAP2L2, BAK1, BASP1, BATF, BAZ1B, BBS5, BCAN, BCAS1, BCAS2, BCHE, BCKDK, BCL11A, BCL2L12, BCL6, BCL9, BCLAF1, BCORL1, BCR, BEND3, BEX5,
BHLHE40, BICC1, BICD1, BLOC1S5, BLTP1, BLTP3B, BLVRA, BMP1, BOC, BORCS5, BPIFB6, BPNT1, BPTF, BRCA1, BRD10, BRD3, BRDT, BRICD5, BRINP3, BRIP1, BRIX1, BST1, BTBD8, BTN1A1, BTNL3,
BUB1, C1QL1, C1QTNF8, C2CD2L, C2CD3, C6, C7, C8A, C9, CA10, CA4, CABP5, CACNA1A, CACNA1E, CACNA1G, CACNA1I, CACNA1S, CACNA2D1, CACNB1, CACNB2, CACNG5, CADM3, CADPS, CADPS2, CAGE1,
CALCOCO2, CALCRL, CALHM6, CAMK1D, CAMK4, CAMLG, CAMSAP2, CAMSAP3, CAPN1, CAPN12, CAPN5, CAPN8, CAPZA3, CARD10, CARD8, CARMIL3, CASP5, CASR, CASZ1, CBLB, CBR1, CC2D1A, CCDC102B, CCDC127, CCDC141,
CCDC158, CCDC27, CCDC38, CCDC42, CCDC57, CCDC81, CCDC88C, CCDC93, CCNA2, CCND3, CCNE1, CCNL1, CCR6, CCT6A, CCZ1, CD101, CD163, CD163L1, CD177, CD1A, CD1B, CD248, CD300A, CD300LB, CD3E,
CD80, CDC14A, CDC37, CDC40, CDC42EP2, CDC42EP3, CDH1, CDH11, CDH12, CDH13, CDH18, CDH22, CDH7, CDH8, CDH9, CDHR3, CDK10, CDK5RAP1, CEACAM8, CELA1, CELA3B, CELF5, CELSR1, CENPB, CENPH,
CENPK, CEP131, CEP164, CEP192, CEP250, CEP290, CEP350, CEP78, CEP85, CES1, CES5A, CETN1, CFAP100, CFAP144, CFAP43, CFAP44, CFAP58, CFHR4, CFHR5, CGRRF1, CHAF1B, CHD3, CHD5, CHD7, CHD8,
CHDH, CHEK1, CHFR, CHGB, CHL1, CHMP4B, CHRD, CHRM2, CHRNA1, CHRNG, CHSY1, CHTF18, CILP, CILP2, CIP2A, CIZ1, CLCA4, CLCC1, CLDN15, CLDN17, CLDN2, CLEC16A, CLEC18B, CLEC18C, CLEC1B,
CLEC5A, CLIC5, CLIP4, CLMN, CLPB, CLRN2, CLSPN, CLSTN3, CLTC, CMKLR1, CMPK2, CMTR1, CNBD1, CNGB1, CNMD, CNOT2, CNOT3, CNPY4, CNTN3, CNTN6, CNTNAP2, CNTNAP3B, CNTNAP4, COG4, COL11A1,
COL11A2, COL12A1, COL14A1, COL15A1, COL20A1, COL21A1, COL26A1, COL3A1, COL4A1, COL4A2, COL4A5, COL4A6, COL5A2, COL6A2, COL6A3, COL6A6, COL7A1, COPA, COPG2, COPS2, COPS3, COQ3, CP, CPA4, CPB2,
CPEB2, CPN1, CPNE4, CPNE5, CPOX, CPT1C, CPVL, CR2, CRACD, CRACR2A, CREB1, CREB3, CREB3L1, CRHBP, CRP, CRTC1, CRYBB1, CRYGC, CRYGN, CSAD, CSDE1, CSF1, CSF1R, CSMD1, CSMD2,
CSMD3, CSNK1A1L, CSNK1G2, CSPG4, CSPG5, CSRNP1, CSRNP2, CSTF1, CSTF2, CSTL1, CT45A5, CTAG2, CTC1, CTDP1, CTNNA2, CTNND2, CTSC, CTSW, CTTNBP2, CUEDC2, CUL1, CUL7, CUX2, CXCL5, CYB5D2,
CYLC2, CYLD, CYP1B1, CYP21A2, CYP26B1, CYP2R1, CYP2U1, CYP4F12, CYP4F22, CYP7B1, CYP8B1, CYRIA, CYTH2, D2HGDH, DAAM2, DAB2IP, DACH1, DACT1, DAG1, DAPK1, DAW1, DAXX, DBI, DCBLD1, DCC,
DCDC1, DCHS1, DCHS2, DCLK1, DCT, DCTD, DDAH1, DDB1, DDC, DDI1, DDOST, DDR2, DDRGK1, DDX11, DDX12P, DDX18, DDX3X, DDX4, DDX42, DEFB133, DENND1C, DENND4C, DEPTOR, DGCR8, DGKB,
DGKE, DGUOK, DHH, DHRS9, DHX35, DHX38, DHX8, DICER1, DIDO1, DIP2A, DISP3, DLG2, DLG5, DLGAP1, DLGAP2, DLGAP3, DLL3, DLX3, DMBT1, DMBX1, DMD, DMP1, DMXL2, DNAAF1, DNAAF5,
DNAH10, DNAH14, DNAH3, DNAH5, DNAH6, DNAH7, DNAH8, DNAH9, DNAI3, DNAI4, DNAJB14, DNAJC2, DNAJC21, DNAJC6, DNAL4, DNALI1, DNMT3B, DNTTIP1, DOCK10, DOCK2, DOCK3, DOCK7, DOCK9, DOP1A, DOP1B,
DOT1L, DPEP1, DPF1, DPP4, DPYD, DPYS, DRD1, DROSHA, DSC2, DSCAM, DSCR4, DSEL, DSP, DST, DSTYK, DTHD1, DTX2, DUSP22, DUXA, DYNLRB1, DYTN, DZIP1, E2F3, E4F1, EBF1,
ECH1, ECPAS, ECT2, EDC3, EDNRB, EEF2K, EFCAB8, EFHC1, EFL1, EFNA3, EHBP1, EHBP1L1, EID2B, EIF2AK2, EIF2S2, EIF3D, EIF3M, ELAC2, ELANE, ELAPOR1, ELAPOR2, ELAVL3, ELMO2, ELOVL2, EMC8,
EMC9, EME1, EMID1, EML5, EMX2, ENAH, ENDOV, ENGASE, ENO1, ENOX1, ENPP3, ENTHD1, ENTPD7, EP300, EPB41L3, EPB41L4B, EPCAM, EPHA10, EPHA3, EPHB4, EPPK1, EPS8L3, EREG, ERGIC3, ERI2,
ERP27, ESR2, EVI2A, EXOC1, EXOG, EYA1, EYS, F2, F2RL2, F8, FAH, FAM120A, FAM13A, FAM149A, FAM163A, FAM169A, FAM171B, FAM182B, FAM184B, FAM187B, FAM193A, FAM20A, FAM3D, FAM43A, FAM47A,
FAM47C, FAM53C, FAM78B, FAM81A, FAM86C1P, FAM91A1, FANCC, FANCD2, FANCM, FARP2, FASN, FASTKD2, FAT1, FAT2, FAT3, FAT4, FBN2, FBN3, FBXL18, FBXL7, FBXO4, FBXO7, FBXW11, FCER1A, FCGBP,
FCRL2, FCRL4, FCRL5, FCRLA, FDFT1, FDX1, FER1L6, FERD3L, FERMT1, FEV, FFAR2, FFAR3, FGD2, FGD3, FGF2, FGF6, FHIP2A, FHOD3, FIBIN, FIGN, FILIP1, FKBP11, FKBP1B, FKBP4, FLACC1,
FLAD1, FLG, FLII, FLNA, FLNB, FLRT2, FLT4, FLYWCH1, FMN2, FN1, FNBP1, FNDC1, FNDC3B, FOLR1, FOLR3, FOXB2, FOXD4L5, FOXN2, FPGT, FPR3, FREM1, FRG1, FRG1BP, FRG2, FRMD4A,
FRMPD3, FRYL, FSBP, FSCB, FSCN2, FSIP2, FSTL4, FSTL5, FTSJ1, FUT2, FUT7, FZD1, FZD10, FZD2, GABBR2, GABRA4, GABRB1, GABRB2, GABRG1, GABRG3, GABRP, GABRR1, GABRR3, GAD2, GADL1,
GAK, GALC, GALNT17, GALNTL5, GAREM1, GARIN4, GASK1B, GBA2, GBP4, GBP5, GCN1, GDPD4, GEMIN7, GEN1, GFAP, GFPT1, GFPT2, GGPS1, GGT2P, GGT5, GGTLC1, GIMAP5, GIP, GIPC1, GIPC2,
GJA9, GKAP1, GLB1L2, GLI2, GLI3, GLP1R, GLP2R, GLT6D1, GLTP, GLUD2, GLYATL1, GLYATL3, GMEB2, GNAO1, GNAS, GOLGA3, GOLGA5, GOLGA6A, GOT1L1, GPAT2, GPAT3, GPATCH1, GPATCH11, GPC4, GPHN,
GPR155, GPR161, GPR171, GPR176, GPR183, GPR31, GPR32, GPR45, GPR52, GPR61, GPR68, GPSM2, GPX3, GRAMD1A, GRB10, GRIA2, GRIA4, GRID1, GRID2, GRIN2A, GRIP2, GRK5, GRM3, GRM8, GRTP1,
GSDMD, GSR, GSTA1, GSTA5, GTF2A1L, GTF2H4, GTF3C4, GUCY1A2, H1-2, H1-7, H2AC20, H2BC9, H3-5, H3C7, HACE1, HACL1, HAO2, HAPLN1, HARBI1, HAX1, HBG2, HCAR3, HCK, HCN1, HCN2,
HCRTR1, HDAC8, HDAC9, HDC, HDLBP, HEATR3, HEATR5B, HECW1, HECW2, HELQ, HERC1, HERC2, HERC5, HERPUD1, HEXA, HFM1, HGD, HHAT, HHIPL2, HIF3A, HIPK2, HIVEP1, HIVEP3, HK2, HLA-B,
HLA-DRB1, HMCN1, HMGB1P1, HMGCLL1, HMOX2, HNF4A, HNF4G, HNRNPA3, HNRNPAB, HNRNPH2, HNRNPL, HOGA1, HOXA2, HOXB13, HOXB9, HOXD10, HPCA, HRNR, HS3ST1, HS6ST2, HSP90AA1, HSPA12A, HSPA13, HSPB8, HSPG2,
HTR1A, HTR1E, HUWE1, HYDIN, HYOU1, IDH1, IFI44, IFNA7, IFT140, IFT172, IFT43, IGF2BP3, IGF2R, IGFL2, IGFN1, IGHV1OR21-1, IGLL1, IGLON5, IGSF10, IGSF11, IGSF3, IGSF8, IGSF9B, IKZF2, IL10RA,
IL13RA2, IL17RC, IL17RE, IL18R1, IL1R1, IL3, IL31RA, IMMT, IMPG2, INHBA, INIP, INO80D, INPP4B, INPP5J, INSC, INSL6, INSRR, INSYN2A, INSYN2B, INTS2, INTS3, IPO4, IPO5, IQCF3, IQGAP2,
IQSEC1, IRAG2, IRAK2, IRF2BP2, IRGC, IRS2, ISL1, ITGA1, ITGA10, ITGA2, ITGA2B, ITGA6, ITGA7, ITGA8, ITGAM, ITGB7, ITIH1, ITIH5, ITIH6, ITM2A, ITPKB, ITPR1, ITPR3, ITSN2, IZUMO2,
JAKMIP1, JCAD, JPH2, KANK4, KARS1, KATNIP, KCNA3, KCNA4, KCNAB3, KCND2, KCNG1, KCNH8, KCNIP3, KCNJ14, KCNJ3, KCNJ9, KCNMA1, KCNT1, KCNT2, KCNU1, KCTD15, KCTD19, KCTD9, KDM2B, KDM5A,
KDR, KHDRBS1, KIAA0232, KIAA0513, KIAA1210, KIAA1614, KIAA1671, KIAA1958, KIDINS220, KIF12, KIF14, KIF18B, KIF1C, KIF21B, KIF22, KIF2B, KIF5B, KIFAP3, KIN, KIR2DS4, KIR3DL2, KIR3DL3, KIRREL3, KIT, KLB,
KLC2, KLF4, KLF7, KLHDC4, KLHL10, KLHL11, KLHL4, KLHL40, KLHL8, KLK5, KLKB1, KLRF1, KMT2A, KMT2D, KMT5B, KNDC1, KNL1, KNTC1, KPRP, KRABD1, KRABD5, KRT12, KRT24, KRT3, KRT34,
KRT38, KRT39, KRT5, KRT71, KRT75, KRT78, KRTAP16-1, KRTAP19-2, KRTAP19-3, KRTAP29-1, KRTAP4-5, KRTAP4-7, KRTAP9-8, KYNU, L1TD1, L3MBTL4, LAD1, LAG3, LAMA2, LAMA3, LAMC2, LAMC3, LANCL2, LARP7, LARS1,
LBP, LCAT, LCE2B, LCK, LCT, LDHD, LDLRAD2, LEPR, LGALS12, LGALS13, LGALS14, LGALS4, LGI2, LGSN, LHCGR, LHFPL6, LHX8, LIF, LILRA4, LILRA6, LILRB1, LILRB3, LIMCH1, LINGO4, LIPE,
LIPI, LOXL2, LPA, LPAR4, LRBA, LRCH2, LRFN5, LRIT3, LRP1B, LRP2, LRP3, LRP6, LRRC15, LRRC23, LRRC37A3, LRRC4B, LRRC8E, LRRIQ1, LRRIQ3, LRRK2, LRRTM1, LRRTM4, LTBP1, LTBP3, LTK,
LTN1, LTO1, LUM, MAB21L2, MACF1, MADD, MAGEB1, MAGEB10, MAGEB16, MAML3, MAN1C1, MANEA, MAP10, MAP1A, MAP1LC3B, MAP1LC3C, MAP3K8, MAP3K9, MAP4K1, MAP4K3, MAPK8IP1, MAPK8IP3, MAPK9, MAPKBP1, MARCHF6,
MARK2, MASP1, MATN3, MBD3, MBLAC2, MCAM, MCC, MCCD1, MCF2, MCM9, MCTP2, MDP1, MEA1, MED12L, MED13, MED14, MED23, MED24, MEGF6, MEGF8, MEI1, MEIS3, MELK, MEPE, MET,
METAP1D, METTL18, MFAP3L, MFN1, MGAM, MGAT5B, MIA3, MIB1, MICAL1, MIDN, MIGA2, MINAR1, MINDY3, MINDY4, MIOX, MITF, MKS1, MLF1, MLH3, MLLT6, MMACHC, MMP12, MMP2, MMRN1, MMS19,
MMS22L, MMUT, MOB1B, MOB3C, MOCS1, MOCS3, MOGAT2, MORC1, MORF4L2, MOV10, MOXD1, MPL, MPO, MPST, MRGPRD, MRPL3, MRPL35, MRPL44, MRPL46, MRPS28, MS4A1, MS4A18, MS4A3, MSANTD1, MSANTD4,
MSC, MSL3, MSLNL, MSMO1, MTA1, MTCL1, MTMR12, MTMR2, MTMR6, MTREX, MTUS2, MUC12, MUC16, MUC17, MUC19, MUC3A, MUC3B, MUC4, MUC5AC, MUC5B, MUC7, MUSK, MUTYH, MXD1, MXRA5,
MYBL2, MYCBP2, MYH13, MYH2, MYH4, MYH6, MYH7, MYH8, MYH9, MYL5, MYL7, MYLK, MYO16, MYO18A, MYO18B, MYO5A, MYO7B, MYO9B, MYOCD, MYOM1, MYOZ2, MZF1, N4BP2, NAA30, NAALAD2,
NAALADL1, NALCN, NAMPTP1, NANOG, NAP1L2, NAPSA, NAPSB, NARS1, NAV1, NAV3, NBAS, NBEA, NBEAL1, NBN, NBPF10, NCAM2, NCAN, NCAPD2, NCCRP1, NCKAP5, NCOR2, NCR1, NCSTN, NDUFA9, NDUFS5,
NDUFV1, NEB, NEIL2, NEK9, NELFCD, NELL1, NETO1, NEURL1B, NEURL4, NEUROD1, NEUROD6, NF1, NFAM1, NFASC, NFAT5, NFATC4, NFE2L3, NFKBIE, NID1, NID2, NIP7, NKG7, NKTR, NLN, NLRP4,
NLRP5, NLRP7, NME6, NME8, NNAT, NNMT, NOS1, NOS3, NOTCH2, NOTCH4, NOTUM, NOVA1, NOX5, NPAS4, NPB, NPEPL1, NPHS1, NPNT, NPPA, NPY2R, NR2C1, NR2E1, NR4A3, NRAP, NRDC,
NRF1, NRP2, NRXN1, NSD2, NSMF, NSUN6, NT5C1A, NT5C1B, NTRK2, NUCKS1, NUMA1, NUP107, NUP133, NUP155, NUP205, NUP210, NWD2, NXF1, NXPE4, NXPH1, NXPH2, OAS3, ODF2, OGFRL1, OLAH,
OLFM4, OLFML2B, OLFML3, ONECUT2, OPHN1, OPRM1, OPTN, OR10A7, OR10G6, OR10H1, OR10Q1, OR10S1, OR11H4, OR11L1, OR13C3, OR13C9, OR1G1, OR1Q1, OR2A2, OR2A25, OR2A5, OR2G3, OR2H1, OR2J2, OR2L13,
OR2L1P, OR2L8, OR2M5, OR2T12, OR2T3, OR2T4, OR2V1, OR2W3, OR4A15, OR4C13, OR4C15, OR4C16, OR4C6, OR4D5, OR4D6, OR4F6, OR4K14, OR4N5, OR4P4, OR4X2, OR51D1, OR51G2, OR5A2, OR5AC2, OR5AS1,
OR5D14, OR5D16, OR5D18, OR5H14, OR5J2, OR5M3, OR5M9, OR5T1, OR6B2, OR6C1, OR6C4, OR6P1, OR6S1, OR6V1, OR8B3, OR8J3, OR8K3, OR8U1, OR9A4, OR9G1, OR9G4, OR9I1, OR9Q2, ORC1, OSBPL7,
OTOG, OTOGL, OTOP2, OTOS, OTUB1, OTX1, P2RX7, P4HA2, PABPC4, PACS2, PACSIN2, PAIP1, PAN3, PAPLN, PAPPA, PAPPA2, PAQR9, PARP1, PARP11, PARP12, PARP14, PARP15, PARP16, PARP8, PARVB,
PAX3, PAX4, PCBP4, PCCA, PCDH10, PCDH11X, PCDH15, PCDH18, PCDH7, PCDH9, PCDHA11, PCDHA12, PCDHA6, PCDHA7, PCDHB11, PCDHB3, PCDHB4, PCDHB5, PCDHB6, PCDHB7, PCDHB8, PCDHGA3, PCDHGA6, PCED1B, PCGF1,
PCLO, PCNT, PCNX3, PCSK2, PCSK7, PDCD1, PDE10A, PDE1C, PDE2A, PDE3A, PDE6A, PDE6B, PDE7A, PDGFD, PDILT, PDYN, PDZD2, PDZRN4, PEAR1, PELP1, PEX5, PEX5L, PFKFB3, PGBD4, PGK2,
PGLYRP2, PHACTR4, PHC1, PHC3, PHF12, PHF14, PHF21B, PHGDH, PHLDB3, PHLPP2, PHRF1, PHTF1, PIBF1, PIGG, PIGL, PIH1D2, PIK3C2G, PIK3CA, PIKFYVE, PIP, PIP4K2A, PITPNM1, PIWIL1, PIWIL3, PKD1,
PKD1L1, PKD1L2, PKD1L3, PKD2L1, PKD2L2, PKHD1, PKLR, PKP2, PLA2G3, PLAAT2, PLCB1, PLCB4, PLCG1, PLCH1, PLCL1, PLD5, PLEC, PLEK, PLEKHA4, PLEKHA6, PLEKHG1, PLG, PLOD3, PLPP7, PLPPR1,
PLXNA1, PLXNA2, PLXNB2, PLXNC1, PLXND1, PM20D1, PML, PNISR, PNLIP, PNLIPRP3, POF1B, POGLUT2, POLD2, POLE, POLR1B, POLR3B, POLRMT, POM121L12, POM121L2, POP1, POSTN, POTED, POTEE, POTEH, POU2F3,
PPARGC1A, PPEF2, PPFIA1, PPFIA2, PPFIA4, PPFIBP1, PPFIBP2, PPHLN1, PPIG, PPL, PPM1L, PPP1CC, PPP1R21, PPP1R26, PPP1R3F, PPP4R1L, PRB4, PRCP, PRDM9, PREP, PREX1, PRIMA1, PRKCB, PRKCD, PRKG1,
PRKN, PRND, PROM1, PROS1, PRP4K, PRPH, PRRC2C, PRRT3, PRSS33, PRSS53, PRUNE2, PSMA2, PSMD2, PSMD9, PSME3, PTCHD4, PTER, PTGDR, PTGR1, PTH1R, PTK2B, PTPN21, PTPN22, PTPN4, PTPN6,
PTPRA, PTPRCAP, PTPRD, PTPRF, PTPRH, PTPRM, PTPRN, PTPRT, PTPRZ1, PTX4, PUM2, PUM3, PYCR3, PYGB, PYGO2, PYHIN1, PZP, QSOX1, R3HDM1, RAB10, RAB17, RAB3IL1, RAB6C, RABEP1, RAD52,
RAD54L2, RAG1, RALGAPA2, RALGPS2, RANBP1, RANBP2, RAP1GAP2, RARS2, RASA2, RASA3, RASAL1, RASGEF1A, RASGRF2, RASGRP2, RASGRP3, RB1CC1, RBM19, RBM26, RBM46, RC3H1, RCOR1, RCOR3, RDH8, RECK, REG3A,
REG3G, REG4, REL, RELB, RELN, RETREG1, REV3L, REXO1, RFX4, RGL1, RHAG, RHBDL2, RHCE, RIC1, RIC8B, RIMS1, RIMS2, RIN1, RIN2, RINT1, RLF, RNASE10, RNF114, RNF144B, RNF145,
RNF150, RNF180, RNF181, RNF183, RNF19A, RNF19B, RNF212, RNF34, RNFT2, ROBO3, ROR1, ROR2, ROS1, RP1L1, RP2, RPGR, RPGRIP1, RPL21, RPL30, RPS12, RPS4XP21, RPS6KA3, RPS6KA6, RPS6KB2, RPS6KL1,
RPUSD1, RSPH9, RTEL1, RTL1, RTL4, RUFY4, RXRA, RXRB, RXRG, RYR1, RYR2, RYR3, S100A7A, SAAL1, SACK1A, SACK1B, SAFB, SALL1, SAMD9, SAMD9L, SAMSN1, SANBR, SARDH, SART3, SASH3,
SBF1, SCAF11, SCAMP5, SCARA5, SCN10A, SCN11A, SCN1A, SCN7A, SCRIB, SCUBE3, SDCCAG8, SDK1, SDK2, SDR9C7, SDS, SDSL, SEC14L5, SEC23IP, SEC31A, SELP, SEMA3D, SEMA4C, SEMA4F, SEMA5B, SEMG2,
SEPTIN11, SEPTIN14, SERINC5, SERPINA2, SERPINA4, SERPINA6, SERPINA7, SERPINB11, SERPINE1, SESN2, SETD7, SEZ6, SF3A3, SGO2, SGSH, SH2D3C, SH3BGRL, SH3GL1, SH3PXD2B, SH3RF3, SH3TC2, SHANK3, SHC2, SHC4, SHD,
SHISA6, SHISAL1, SHOX2, SHPRH, SHROOM4, SI, SIGLEC11, SIGLEC8, SIM1, SIRPB1, SKOR1, SLAMF7, SLC12A2, SLC12A6, SLC12A7, SLC13A4, SLC13A5, SLC14A2, SLC15A1, SLC15A2, SLC16A14, SLC16A2, SLC16A7, SLC19A2, SLC22A2,
SLC22A8, SLC24A3, SLC24A5, SLC25A21, SLC25A4, SLC25A52, SLC26A10P, SLC26A11, SLC26A4, SLC26A5, SLC2A1, SLC2A9, SLC30A1, SLC30A3, SLC30A7, SLC35B2, SLC35F1, SLC35F4, SLC37A1, SLC38A6, SLC39A4, SLC44A5, SLC45A1, SLC47A2, SLC4A10,
SLC4A2, SLC4A5, SLC52A3, SLC5A7, SLC5A8, SLC5A9, SLC6A13, SLC6A17, SLC6A18, SLC6A19, SLC6A5, SLC7A10, SLC7A13, SLC7A14, SLC8A3, SLC9A4, SLC9A5, SLC9D1, SLCO1B3, SLCO1B7, SLCO5A1, SLF2, SLIT2, SLITRK1, SLITRK5,
SMARCA4, SMARCD2, SMOC2, SMS, SMURF2, SNAP29, SNAP47, SNAP91, SNCA, SNCAIP, SNRNP200, SNRPB, SNTB1, SNTG2, SNX14, SNX17, SOAT2, SOCS6, SON, SORCS3, SORL1, SOS1, SOST, SOWAHB, SOX3,
SOX9, SP1, SP140L, SP3, SPA17, SPACA7, SPANXC, SPARCL1, SPART, SPATA16, SPATA31D1, SPATA31D4, SPATA31F1, SPC24, SPDYE1, SPG7, SPHKAP, SPI1, SPICE1, SPMAP2, SPOCK3, SPPL2A, SPRED2, SPSB2, SPTA1,
SPTBN4, SRGAP2, SRMS, SSC4D, SSTR3, SSX2IP, ST3GAL1, ST6GAL2, ST6GALNAC5, ST7, STAB1, STAG1, STAMBP, STIM2, STK25, STK32B, STRIP1, STX2, STX5, SUGT1, SULT1E1, SUN5, SUPT3H, SUPT6H, SURF2,
SURF4, SVIL, SYMPK, SYN2, SYN3, SYNE1, SYNE2, SYNE3, SYNJ1, SYNM, SYNPO2, SYT10, SYT15, SYT2, SYTL1, TACR2, TAF1L, TAF6L, TAFA2, TAL1, TAMALIN, TANC2, TAOK3, TARDBP, TAS2R20,
TAS2R30, TAS2R50, TAS2R60, TAS2R8, TASP1, TBC1D1, TBC1D14, TBC1D2, TBC1D22B, TBC1D26, TBC1D31, TBC1D8, TBC1D9B, TBCE, TBKBP1, TBL1XR1, TBL2, TBR1, TBX15, TBX18, TBX2, TBX22, TCF7L2, TCHH, TCHHL1,
TCP11, TDP2, TDRD5, TDRD6, TEAD2, TECTA, TENM1, TENM2, TENM4, TENT4A, TEP1, TESK2, TET1, TET3, TEX14, TEX9, TF, TFAP2A, TFAP2B, TFDP3, TFRC, TG, TGFB1I1, TGFB2, TGFBR3,
TGM3, TGM4, THADA, THBS1, THSD7A, THSD7B, TIAM1, TIAM2, TIE1, TIGD7, TIGIT, TIMD4, TINF2, TJP1, TJP2, TK1, TK2, TKT, TLCD4, TLE4, TLL1, TLN1, TLN2, TLR4, TM9SF2,
TMCO2, TMEM101, TMEM131, TMEM131L, TMEM132A, TMEM132B, TMEM132C, TMEM132D, TMEM145, TMEM161A, TMEM231, TMEM232, TMEM63C, TMEM71, TMEM91, TMEM92, TMPRSS15, TMTC1, TMX2, TNFRSF10C, TNFRSF11A, TNFRSF4, TNIP3, TNK2, TNN,
TNP1, TNRC6A, TNRC6C, TNS1, TNXB, TOGARAM1, TOGARAM2, TOM1, TOM1L2, TOR1A, TOR1AIP2, TOR3A, TOX2, TP53, TP53AIP1, TP53BP2, TPI1, TPK1, TPO, TPP2, TPPP2, TPRG1, TPTE, TPTE2, TRAF3IP2,
TRAF3IP3, TRAP1, TRAPPC8, TRDN, TRERF1, TRHDE, TRIM16, TRIM16L, TRIM28, TRIM40, TRIM42, TRIM44, TRIM63, TRIM9, TRIML1, TRIML2, TRIO, TRIP11, TRIP13, TRMT13, TRO, TROAP, TRPA1, TRPC5, TRPM1,
TRPM2, TRPM3, TRPM4, TRPM6, TRPM7, TRPM8, TRPV5, TRPV6, TSC22D1, TSC22D2, TSEN54, TSHR, TSHZ2, TSKU, TSPYL5, TTBK1, TTC13, TTC29, TTC32, TTC6, TTC7B, TTF1, TTK, TTLL11, TTLL12,
TTLL5, TTLL7, TTN, TUBA1C, TUBA3D, TUBAL3, TUBB7P, TUBGCP4, TUBGCP5, TYR, U2AF2, UBA1, UBASH3A, UBE2I, UBE2O, UBE2Q1, UBE2S, UBE4A, UBQLN4, UBR1, UBR4, UBR5, UCK1, UGGT2, UGT2A1,
UGT2B17, UGT3A2, ULK1, UMOD, UNC79, UNC80, UPK1A, UROC1, USF2, USH2A, USP15, USP29, USP32, USP44, USP54, USP6NL, USP9X, USPL1, UTP23, UVRAG, VAV2, VAV3, VEGFC, VEZT, VGLL3,
VIM, VNN1, VPS13C, VPS13D, VPS41, VPS50, VPS8, VRK2, VRK3, VRTN, VWA5B1, VWCE, VWF, WAC, WARS1, WASH4P, WASHC2C, WDFY3, WDR17, WDR20, WDR31, WDR35, WDR36, WDR38, WDR44,
WDR49, WDR59, WDR62, WDR7, WFDC10B, WNK1, WNK2, WNK4, WNT8B, WSB1, WSCD2, XAF1, XDH, XIRP2, XKR6, YBX3, YEATS4, YIF1B, YWHAH, ZAP70, ZBBX, ZBP1, ZBTB20, ZC2HC1A, ZC2HC1C,
ZC3H14, ZCCHC14, ZCWPW2, ZDBF2, ZDHHC3, ZDHHC6, ZDHHC8, ZEB1, ZFAT, ZFHX3, ZFHX4, ZFP1, ZFP14, ZFP2, ZFP62, ZFPM2, ZFYVE28, ZGPAT, ZIC1, ZKSCAN2, ZMYM1, ZMYND10, ZNF106, ZNF112, ZNF142,
ZNF19, ZNF234, ZNF253, ZNF267, ZNF274, ZNF276, ZNF28, ZNF283, ZNF317, ZNF320, ZNF322P1, ZNF365, ZNF366, ZNF382, ZNF398, ZNF41, ZNF423, ZNF425, ZNF432, ZNF451, ZNF48, ZNF492, ZNF501, ZNF512, ZNF518A,
ZNF521, ZNF540, ZNF573, ZNF577, ZNF585A, ZNF587B, ZNF598, ZNF611, ZNF613, ZNF615, ZNF638, ZNF652, ZNF658, ZNF667, ZNF676, ZNF695, ZNF7, ZNF708, ZNF71, ZNF716, ZNF721, ZNF746, ZNF766, ZNF776, ZNF782,
ZNF785, ZNF804A, ZNF804B, ZNF814, ZNF831, ZNF852, ZNF860, ZNF875, ZNF99, ZP1, ZP4, ZSCAN5A, ZSCAN5DP, ZSCAN9, ZSWIM4

Gene list: H513
cell line derived from -666 (Catalogue of Somatic Mutations In Cancer)
